tympanic membrane
Mus musculus, Alliance of Genome Resources curated wild-type expression

Identifier: EMAPA:19062
Parent terms: part of outer ear
Aspect: anatomical structure

Genes expressed here (3):
- Aqp1 (aquaporin 1): (TS28, immunohistochemistry) PMID:12031518
- Ccn2 (cellular communication network factor 2): (TS27, RNA in situ) PMID:12712324
- Rdh10 (retinol dehydrogenase 10 (all-trans)): (TS26, RNA in situ) PMID:18399539
